Organism: Drosophila melanogaster
Source: FlyBase gene groups

C19 non-peptidase homologs (C19-NPH) (3):
ec, PAN2, Usp39

C26 non-peptidase homologs (C26-NPH) (1):
- r (rudimentary)

C1 non-peptidase homologs (C1-NPH) (4):
CG6357, CG13423, Swim, CG6337

C48 non-peptidase homologs (C48-NPH) (1):
- CG1503 (uncharacterized protein)

C110 non-peptidase homologs (C110-NPH) (1):
Hil

Calpain non-peptidase homologs (CALP-NPH) (1):
CalpC

Gene group: Cysteine-type non-peptidase homologs (C-NPH)
Identifier: FBgg0001482
Parent terms: subgroup of Non-peptidase homologs (NPH)
Child terms with annotated genes: C19 non-peptidase homologs (C19-NPH) (3); C26 non-peptidase homologs (C26-NPH) (1); C1 non-peptidase homologs (C1-NPH) (4); C48 non-peptidase homologs (C48-NPH) (1); C110 non-peptidase homologs (C110-NPH) (1); Calpain non-peptidase homologs (CALP-NPH) (1)
